# embryonic ectodermal digestive tract morphogenesis

Organism: Macaca mulatta
Source: Gene Ontology annotations
Aspect: biological process
Evidence codes: IEA electronic annotation

The process, occurring during the embryonic phase, by which the anatomical structures of the ectodermal digestive tract are generated and organized.

Genes annotated directly (1):
- FOXF1 (forkhead box F1): involved in, IEA

Identifier: GO:0048613
Parent terms: is a embryonic morphogenesis; part of embryonic digestive tract morphogenesis; part of ectodermal digestive tract morphogenesis; part of embryonic ectodermal digestive tract development
